Organism: Homo sapiens
Source: Enrichr library ENCODE TF ChIP-seq 2015
Set type: target genes near binding peaks of a transcription factor in ChIP experiments
Resource: http://genome.ucsc.edu/ENCODE/downloads.html

Genes (2000):
TMC4, DAGLB, FPGT, RBL2, LDAF1, LOC400752, ZNF385A, RNF34, TVP23B, ICAM4, BCOR, RIT1, CCDC28B, VGF, SEC61A1, IFT43, C1D, TSFM, INPPL1, KAT7, GRHPR, ZNF619, WARS2, ZNF205, ECM1,
IMPDH2, INO80B-WBP1, TSKU, SDR42E1, PHETA1, ZNF573, ATRN, CSNK2A1, ARFGEF2, SLC7A5P1, SLC38A7, TMEM258, MED28, LOC100132774, SMIM8, ALG12, CPEB3, NCKAP1L, FTL, PYCR3, DCTD, CLASP2, ZNF587, DCTN2, PUS1,
GUSBP11, DNASE2, ARB2A, KCTD5, TCEANC2, BSCL2, EIF2B3, TPPP3, ZC3H7B, MRFAP1L1, TEP1, FAM227B, CCDC28A, MED7, ZSCAN12, NHLRC4, PABPC4, STK16, CFAP119, TOR1A, TIMMDC1, DDX19A, PLCB2, POLR2J3, EIF2AK4,
ANKEF1, MIR142, CCZ1B, RWDD3, DNAI3, PER1, MRPL15, REPIN1, ALG5, TIMM17A, AACS, SLC25A44, CLTA, BCLAF1, FAM241B, FAM114A1, SAFB2, SFMBT1, SPRYD4, ATP6V0A1, AASDH, FAM24B, CCNG1, SERTAD2, LRRC27,
MAPT, FOXO1, GHDC, TCEAL8, NBEAL1, PPP2R5A, SPI1, SLC29A1, RPS6, DCAKD, LAMTOR3, SNX19, CRLS1, LOC150776, BLCAP, RNF144A, TMEM126B, NR2C2AP, ACTN4, ZNF549, H2AC8, GPR160, TMED7, NDOR1, EIF3H,
MAPRE3, FTCDNL1, SMAP2, OSGEP, NOP10, BACC1, TUBGCP6, MINDY4, LRCH1, IL11RA, RNMT, ATP1B1, ATP6AP2, PSMC3, BAG1, DDX5, NEK5, CAPZB, TEDC1, OXR1, PAN2, TRMT2A, GAPVD1, LOC285084, CLGN,
WASHC2C, ZNF554, TMEM147, PALM3, ASPHD2, LOC100133991, STAT1, FDX2, MED6, TAF2, SERHL2, SLC7A5P2, CNPPD1, FKBP15, IER5L, MRPL11, MRPL44, RHPN1-AS1, ACBD6, BORCS5, CARD9, HYAL3, SFI1, CATIP, EIF3A,
FAU, SMIM26, GOLGA7B, BRAP, ELAC2, TRIP4, FBXO24, BAK1, PROSER2, DLX4, SLC38A9, CYP2U1, TTF1, NOA1, LOC155060, RANBP2, NOP2, ZNF234, PPP6R3, ZKSCAN8, ST6GALNAC1, SF1, UBAP1, CEP85, CTNS,
MED18, RPS19, TMCO6, TK1, ZNF264, STXBP5L, LOC389705, MYBL2, MIS18A, EGFL7, RPS10, ZNF17, PAGR1, C1QBP, KNL1, SNHG6, CD3D, FBF1, CEP192, ARMC1, NOC2L, B4GALT7, DRC5, ATP1B3, TAB1,
FGF9, POLR1H, COMMD9, RASGRP4, CLIC2, MAPKAP1, RAB24, SMG7-AS1, FGD2, STK38L, SRCAP, LOC641298, LOC100287765, PDZD11, KLF2, FECH, EXOC6B, VPS53, ROGDI, CRYBB2P1, PIAS3, LOC729668, GCDH, LOC728558, ECD,
PANK3, STXBP2, RAB2B, CCDC9, COQ8B, ZNF548, TMEM141, HM13, ERF, SPIN1, MED4, CBR4, EIF5A2, ATG14, IQGAP3, SERP1, DHX38, ADO, CORO1B, LOC100507466, TMEM214, CHM, TOP3A, SNAPIN, EP400,
DNMT3B, GALNT11, FSBP, ZNF677, VAMP2, CCDC180, SLC40A1, MRPS12, ARMC10, SNRPB2, ATP6V1E1, RAB31, TSPAN32, RABL2A, SAE1, BTBD18, PPTC7, COG8, ZNF346, PPP2R3C, TMEM14A, EME1, NUP35, SNRNP48, FSIP1,
MRPL32, DDHD1, PECR, BRMS1, GAPDH, RBM41, ZNF221, KIFAP3, KLHL17, ZNG1C, HLCS, FAM24B-CUZD1, TOMM34, WDR1, MROH8, CKB, IKZF5, PPP3CC, DUS1L, ACSF3, LAMTOR1, KIF3C, TAF3, C5orf58, ZNF530,
PON3, VSIR, MOCS1, RPS7, RHOA, DNAL4, RPAP3, VCL, EIF3I, FLJ13224, PPP1CC, CTNNA2, CD33, RAP2B, ARHGAP33, NEK11, PRKAG1, ZNF776, ZNF266, ZNF331, ZNF251, RPS27, NLN, AP1S1, OSBPL3,
MED23, ZNF841, FCF1, RPL29, NPRL2, NISCH, CIRSR, DPH7, ABCC5, B2M, EXOSC7, RNF113A, DPP3, WRAP73, MTM1, UQCC5, ZNF528, DNAJC18, SAMD8, SHQ1, NDUFV2, LEMD3, RRP1, DONSON, PLPPR2,
GGA2, LOC401397, SMYD4, TPD52, PEX13, JPX, CNDP2, FRAT1, DOLPP1, ZNF845, UQCRC1, DLEU1, RINL, SREBF2, PRR19, C3orf38, HSD17B4, ATP10D, LOC728613, ZFAND1, UBXN7, SUPT5H, TEX264, PLEKHM3, EED,
ZNF512, ECI1, ZBTB44, ZDBF2, CCDC116, BCRP2, SEC22B, HPS4, ORAI2, ZNF333, UBA3, MPP3, LOC731779, LURAP1, INTS11, SNX2, MIR4687, IER3, NHP2, MRPS26, METAP1, HMGB2, SERPINF1, SELENOW, EPOP,
ANKRD54, DDX52, PRMT5, LOC100507424, ZNF324, CCZ1, GRIPAP1, S100A13, KLHDC3, ACTL8, COMMD3-BMI1, TRAPPC11, ZNF781, CCNF, PRDM10, TWSG1, SECISBP2L, BRF2, CDC42EP2, UBL7, SIRT4, GATB, TBC1D10A, MAGED1, UNC79,
MTFR1, HSCB, ZFAT, SCARB2, COG2, NR1H2, CINP, RALGDS, NME9, ZFAND5, ABHD17A, UPF1, ITPRIPL2, RBM11, FAM218A, GIGYF2, SRRD, DHDDS, STAU1, LOC220729, TRIM33, FKBP4, SPATA4, MRM2, POLE2,
RPL19, FXR1, PANX1, NRDC, NAA11, PAK4, ZNF490, CFAP298, MIR718, TMEM164, PCSK9, ZNF233, FKBP1A, NEAT1, TWF1, NSUN5, NUSAP1, EDC3, APOOL, UBE2H, LYRM4, TAB3, SELENOK, RDH11, ZNF883,
POLQ, RARA, NT5C3B, ARL3, TMX2-CTNND1, AGTPBP1, N4BP1, FMC1, MCM2, PRPF6, CALML4, LRRC8E, FAM185A, RHBDD2, ABCA11P, FBXW2, ETFB, CD63, RTRAF, RPSA2, C2CD3, ZBTB3, AP1M1, ZNF622, GPR63,
KIF13B, DHX57, NFKBID, ODC1, DDX19B, TMEM54, ZNF83, MX1, IL4I1, EXO5, YJU2, ZNF684, PHF19, NARS1, MIR423, GLB1L, PDCD5, RPLP0, FANCM, SH3GL1, RAD52, CRLF3, ALG6, EBPL, MFSD2B,
ADAT2, E2F4, WDR24, ITM2C, HSF1, ERCC6L2, GXYLT2, FSD1, UTP18, SPHK1, DERA, PPM1K, EIF3E, AOPEP, LIPH, VTRNA1-3, CIB1, PI4KB, PLEKHA3, MELK, CCDC136, NUP85, KLHL32, LRRC41, EFCAB11,
HMGXB3, SUMO1P1, RPS6KA4, TRMT10C, SAAL1, RNF167, MIR3939, MIR1208, UBE2W, BSDC1, ATP6V1C1, SLC25A3, NDUFA12, GNAO1-AS1, DNAAF1, OAZ2, GPRASP3, ANKRD39, PABIR2, PSMB7, GINS1, SMARCC1, RHAG, CDAN1, DPP7,
RPS26, POR, RPL34, PYCR2, DOK2, PNPO, KAT2B, FRA10AC1, PHTF2, GSPT2, CDK5RAP3, SQLE, CSAG1, ZC3H10, LOC285626, NDUFB5, NCR3LG1, NLE1, POGLUT1, NPM3, LOC100272228, ZNF562, ZNF112, SLC10A7, CCDC15,
ACLY, OXTR, CMC1, CEP120, TKFC, SPEF2, CLP1, WIPI2, UBE2V1, LASP1, PRPF31, MACROD1, EPB41L2, GSTM4, NDUFA13, ATP2A3, INTS13, PABPC1L, GAK, PFKFB2, ADK, FKBP1A-SDCBP2, LRRIQ3, KDM5C, LIAS,
NFATC2IP, SRSF6, CTDSPL2, CNOT6, MAT1A, CD46, SPTLC2, PLS1, KIF6, DIAPH3, GBF1, INTS6L, SDCBP, PIGQ, ZNF546, CCBE1, FBXO32, KCTD17, CLASP1, ZNF526, NDUFAF1, ZNF189, B3GNT5, CEND1, DOCK9,
GTPBP10, ZCCHC7, RBCK1, PRSS21, TMX1, XPC, MAP2K2, TMEM256, CTNND1, NCKIPSD, CNP, TMEM170A, RMND5A, LOC202781, TEX11, MAGEA12, WASHC4, PLCG1, ZNF805, RABL3, ASNSD1, NCSTN, C8orf82, CCDC159, PDS5A,
SHLD1, FIP1L1, ZNF133, NUDC, ZNF629, NDUFAF3, SND1, CSTF3, RAP1B, AIMP2, TAF1C, DET1, TCIRG1, QTMAN, KAZALD1, DDX21, USP48, MRPL37, IGF2BP2, GTF2A1, SNF8, MSANTD2, TGFB1, ACAD11, RALGAPB,
LARS1, FAM161A, TMEM41B, C1RL, PGS1, MYL6B, ARFIP2, LBH, GLMN, ZFP82, JPT2, TMX2, WDFY3-AS2, ZNF774, WASHC3, SENP2, KHNYN, GLTP, FAM86HP, ZNG1E, CFAP69, DISP2, NGLY1, CCDC34, CSRP1,
ZNF571, LOC284648, C5orf22, ZNF275, TMEM120A, PSMA3-AS1, ARSK, NDUFB8, APTX, RMI2, ZBTB48, IDS, RARS1, ME2, RCC1, GEMIN2, VIRMA, HPS5, AP5M1, METTL6, RAI14, CDC73, GOSR2, MCRIP2, CENPC,
KLHDC10, FGF14-IT1, AP2A2, RNF216, RPS16, GET1, GJC3, ZNF700, PSKH1, RPP30, TROAP, BLTP3A, TRIM62, OTUD3, DBN1, MPI, ZDHHC2, ZRANB2-AS1, TRIM56, DTYMK, UBL3, PPP2CB, TOMM20L, MANBA, LOC283481,
ZNF91, RNF8, CLK4, UNC5B, PCED1A, FOS, RAB4B, TBCCD1, CLUHP3, EDC4, POMGNT2, FAM111A, UIMC1, DTWD2, TMEM79, ZFP36, ATF7IP, COG3, ZSWIM8, NEURL2, ENOX2, LOC729506, FIGNL1, IFITM1, VASN,
TMEM74, CAT, ATE1, MIR3936HG, OTUD6B, VPS11, TMEM51, BNIP3L, SNHG5, STAT5B, FITM2, AKAP17A, COA7, PRKAA1, POLR2D, LOC388553, GAS2L1, MED16, PALS2, CCNYL1, KIF7, DNAJA2, MIOS, CLPTM1L, PHKG1,
RPE, GPAA1, MAF1, VTA1, RCE1, IP6K2, COASY, KANK3, VPS50, ZNF552, NDUFA7, IFTAP, PEX12, TOMM22, LOC148709, ACBD3, HSD17B6, RIPOR1, MRPS18A, UBALD1, PGAP4, CEP55, PET117, SLC30A6, LLPH,
TRIM68, BDNF-AS, TTC3, OGDHL, HDAC3, NSL1, ZNF615, WDFY1, FRMD8, VPS37C, SNX24, MOK, CTR9, FANCD2, CFAP263, PYROXD2, OMA1, LEPROT, SRP72, EPN1, SNHG20, ATP5MF, SMARCD1, IL17RC, DDIT3,
RPS10-NUDT3, VASP, TXNRD1, TPP1, ZNF483, ZNF582, TMEM35B, ZNF611, ZNF44, XYLT2, RPL35, INO80B, NICOL1, PRPF18, TXLNA, CNOT6L, ZNHIT2, CRK, CWF19L1, SMIM7, SLC46A1, ENOSF1, FANCG, ZNF285, MIR324,
CSTPP1, B3GNT2, TGS1, L3MBTL3, ARMH3, RPS19BP1, MCU, SRP14, GTF3C5, GUSBP4, TIMM10B, PDF, CREB3L2, PIGL, TMEM234, ZFYVE27, RBM5, NCAPH2, LOC100505549, NOP9, E2F6, OSBPL7, ACOT13, POLL, PPFIA1,
USP22, RNF114, MED27, DPF3, FASTKD2, PFAS, HIGD2B, DPAGT1, IL6ST, RPS27L, TONSL, PPP6R2, HEPH, ASCC2, RPL28, PHF20, SPG21, SUPT6H, KLF5, C2orf68, HIRA, ZDHHC9, GLIPR2, DCTN1, PDIA5,
PFDN1, ZNF585B, MCM3, HIKESHI, DUSP18, ITCH, OPLAH, VDAC3, AZIN2, CDR2L, IRF9, RAMAC, NAPA, RAC3, CCDC167, INTS5, EZH1, LMTK2, ZNF746, PLSCR4, UBE3B, TUBGCP4, INCENP, TMT1A, CBLL1,
COX14, NELFCD, EPOR, PAAF1, RPS21, MED9, ENDOV, CCDC152, IBTK, ABHD17B, MIR4706, SYNJ2BP, PLGRKT, BLOC1S2, FLJ46257, RNASEK, RAD51C, LOC389247, ZDHHC4, DDX53, EID2, AP4B1, PRKN, CCM2, PEX10,
TMEM256-PLSCR3, ZNF749, RBBP6, SF3B6, HEY2, RRP36, TRIM14, BLM, UBE2O, ARV1, MCM6, PIGT, CYB5B, FGF5, ZDHHC24, MRPS31, POC1A, SH2B1, ZNF484, UBE3D, MAGEC1, RNF20, LOC100499484, ZBED8L, SLC25A39,
CTNNBL1, ERCC6, PRAME, BCO2, ZW10, ZNF235, SNRPA1, ANKRD46, CSPP1, SRRM3, SEC23B, IARS2, RNF168, C17orf75, FBXO31, CSTF2, HELLS, DNAJC24, LMAN2L, MIPOL1, IQCC, CHMP6, LOC100272217, DHX33, TEF,
SIGMAR1, KIAA0825, TTC1, SAP30BP, AMZ2, LRATD2, XRCC6, CCDC137, DEPDC7, PALB2, B4GALNT1, RECQL, ZNF101, CASP9, RPL38, TP53, WDR20, GFOD1, LOC100271836, TXNDC17, PIK3R4, FEN1, GUSBP1, LINC00111, TMEM185B,
SLC37A1, DR1, MPP1, PARL, CPSF1, EFHC2, IFT122, DEF6, VPS28, PGAP3, GLUD2, LOC728739, SNHG3, LOC100294362, TBC1D9B, MAPK8IP1, OSBPL5, WDR91, USP51, TMED2, CHMP2B, LOC148413, KIAA1586, RPUSD2, BMI1,
LRRC49, LONRF1, PROSER3, MYLIP, TSR1, GLMP, SLC25A6, LOC402160, GGACT, PIEZO1, LZTFL1, ARHGAP44, MITF, GNG3, LRRC20, PABIR3, CTSC, CASS4, RNF182, PDZD7, L2HGDH, TBC1D23, LOC285547, DCAF5, TXNDC2,
ZNF784, MS4A13, SACK1H, ZNF671, ZSCAN23, PLAAT3, BCAS4, TERF1, KICS2, TRAP1, POLR1C, TECR, IFITM2, ZNF461, SPSB2, CIAO3, TMEM51-AS1, BPNT1, SPRING1, FBXL9P, TSLIG3C, MIR2110, ZNF502, ZNF586, CHD8,
ELOVL1, LRRC58, MEIOB, RANGAP1, TINF2, ETV5, BBS1, LAS1L, BSN-DT, SLC35B3, HECA, SEZ6, PTK2B, DNAJC12, SOD2, VPS41, MARCHF5, SEPTIN7P2, CETN1, KBTBD6, DHX37, CEP41, CASTOR1, CCDC121, ZNF823,
EREG, NTAQ1, TXN2, NFYA, TMEM97, TOGARAM1, KIAA1958, LOC100506714, DPH3, LEO1, DBT, NCBP3, GPAT4, NFE2L1, DOK1, PRDX3, ZBTB33, RDM1, NAPRT, H1-5, TAF13, ARF6, E2F8, GPATCH4, ZNF281,
LMAN2, SNORA17A, DECR2, MIR1538, MNAT1, VPS26C, TMEM145, DDX39A, TMEM106C, FAM43A, ZNF521, LOC728024, ATN1, SYNJ2BP-COX16, GEMIN4, SRGN, LOC387647, ARFGAP1, LOC147646, ACAP2, DPH6, EDEM2, MIR132, CEP57L1, ZRANB3,
EP300, TUBA1C, SCRN3, CDC14B, PTAR1, SEC14L5, SLC31A2, OXSM, ACOX1, FPGT-TNNI3K, PPP1R14A, OAF, MRPL12, MDM4, HSDL1, LMOD1, ARMC7, RABEPK, SMARCAL1, PACC1, CIP2A, ERGIC1, TBC1D8, LENG9, UCK1,
EHD3, PICK1, FSD1L, PRDM4, SPDYC, SLC25A12, RBM19, ENTPD4, CPSF4, TICAM1, DCTN5, PGRMC1, DRC2, ATP6V0D1, MAGOH, ACP2, DUSP3, RNU11, PSMC1, HPS1, ZNF14, MRPL27, ACAD9, RIOK1, POLR2J,
KRTCAP2, DGCR6L, LCP2, HIVEP1, CLNS1A, CCDC24, B4GALT5, C5orf63, TRAIP, ARHGEF2, ASPH, ZNF25, PTGFRN, COMMD4, SLC43A1, DDX60L, BRCA2, BRD8, SGSM3, FARP2, PIK3IP1, RALGPS1, TM7SF2, RAB7A, TTC29,
DVL2, ERICH1, OCRL, ZNF513, PIGG, TADA2A, VPS16, PACRGL, DHX58, DUS4L, AP2B1, PIN1, ARHGEF18, CCT6B, LINC00235, MRPS7, DLG1, CBY1, REEP2, POLD4, MTMR14, SDHAP2, LOC400643, PTBP1, NMU,
DCP1B, RRM1, USP38, PIP4K2C, GLT8D1, IKZF4, EPG5, PAFAH1B3, RBM4, MSRB2, CCDC150, ATP5MF-PTCD1, ALAD, VMP1, PSMB6, SCG5, CAB39L, NUP93, ZNF486, NUDT1, POLR1D, MOCS2, OAZ1, KLHL2, MAP1S,
SPATA7, ZBTB37, CD274, NF1, ACP6, GPCPD1, LYN, UBLCP1, R3HDM4, HERPUD1, FGFR1OP2, TMEM67, DELE1, EPB41, COPS5, EIF2S1, CARS2, SAT1, MED15, KIAA1328, RB1CC1, LMLN, TLN1, TBCE, HNRNPA1L2,
TRMT5, COPG1, LOC439949, ACVR2B, LOC100506305, TAL1, RNASEH2A, UBE2K, STX16-NPEPL1, RPL36AL, LOC401052, SPIN2B, SLC12A5, GOLGA5, FHIP2A, HHEX, MAGEC2, KDELR3, KDM6A, SNORA57, MIR320A, C5orf15, NDUFB1, MTURN, ITGAX,
ACTR1B, ATR, GCHFR, ABHD11, MIR4521, GPX4, EPHX2, COPS4, MIR130A, RBM28, PITPNA, STAG3L4, MINDY1, GNA13, TBCEL, BRD7, RAB5B, ZNRF1, TSHZ1, PHF6, TCTN2, GADD45B, ANTXR2, ACADVL, SCAND2P,
ATG2B, SIRT6, YLPM1, PLAGL2, CAV2, USP45, MAPK8IP3, SRSF9, ARHGEF39, SIK2, BBLN, MTHFD2L, AKIRIN2, LINC00240, POGZ, SMTN, TLNRD1, TTLL4, MAN2B2, UBR1, PFN1, BABAM1, ZNF696, DYNC1H1, GATD1,
UBE4A, HIGD2A, PEDS1-UBE2V1, WDR26, RTCA, RRP7A, MINK1, SAYSD1, NUDT9, GTF2A2, ZNF441, LOC100507564, ANP32A, PHLDA2, MAN2A1, TBX1, FAM149B1, STK38, PLEKHM2, CYRIB, GPRC5B, COMMD3, PNPT1, FKTN, UBE2I,
PIGM, MRPS6, CREB1, RPA2, COCH, TPCN1, SMAD2, MRPS22, AFTPH, DSCC1, HADH, AP1B1, SPPL3, YKT6, ASH2L, SAMSN1, NCAPD3, GM2A, EIF1AX, TRPV2, HNRNPUL1, RACGAP1, KIF5A, MICAL3, SLC9A3-OT1,
MTRF1L, CNNM3, SNORA16A, NDUFA8, RUSF1, SERPINB1, TRAPPC2L, GPATCH8, IDH3G, MORN1, ZNF540, SERAC1, UQCC2, GAR1, ZNF600, TTI2, DCAF4L2, SUV39H1, LINC00265, PLXNB2, RASAL2, SLC35D2, NF2, KLF16, SEMA7A,
EIF3K, IRAK4, METTL13, USP24, GATC, FBXL8, HSPE1-MOB4, ATP9B, DYRK3, MARCHF6, NSDHL, ATP6V0A2, SUGT1, ZNF445, CCDC163, NUDT17, FTH1, C16orf95, SUCLA2, LINC00173, THSD1P1, ZNF785, RELT, CRTC2, RELN,
RABGGTA, ZNF224, GNAL, TRAPPC1, NSMCE1, ERBB3, ALAS1, PARK7, TPGS1, PLEKHM1P1, GNAS-AS1, RBM45, RPS23, URM1, RPF2, PILRB, MIR658, THOC5, MED8, TBC1D2, RPL22L1, NANP, NACC2, STK11IP, TSPYL2,
KIF3A, GJC2, RCAN3, C15orf40, CCT6A, ACTL6B, LOC285501, TMED4, GPATCH11, ARL1, ASXL1, F2RL3, GCH1, TMEM169, GTF2IRD1, MYO1F, ZNF614, VAC14, ATG9A, ATAD5, IDH3B, INPP5E, EFCAB6, NOL10, LYAR,
SPAG16, R3HCC1L, SETD6, NAT14, RRP7BP, MTSS2, EIF4A1, SKA2, CCDC175, SPA17, SERPINB9, GK5, IRAK2, RELL1, MIR639, H2AC12, RAB9A, LOC100506233, ANO8, SLC25A17, SLC25A20, AQR, DHX34, MICALL1, NUP62CL,
MPV17, KCTD13, DNMBP, EIF4A3, MAP2K6, ZSCAN21, HMGN3, PDP1, PCIF1, LOC441242, LOC388906, PAPSS1, RRN3, SOAT1, RNF115, TMEM260, ZNF879, FLJ30679, CFAP65, VPS37B, SETD4, TRAFD1, RTKN2, LOH12CR2, PREB,
CWC25, ZNF780B, NQO2, MANEAL, CCDC174, PLRG1, CYB561A3, UPF2, CDC25C, NDUFB7, LOC643387, STX16, CD80, WBP11, MAP2K3, NUDT16, EFHC1, STAM, CCDC8, RDH13, FAM86EP, AQP10, R3HCC1, ZSWIM1, ZNF354B,
HSPA5, TMEM53, GXYLT1, MORC4, IFT22, MCAT, LAPTM4A, ABLIM3, ZNF408, SCARB1, SNX6, CANT1, FNDC3B, STAT2, TSG101, ANKRD52, SCAMP3, ABCA17P, LOC283922, ELP2, ARMC2, RSL24D1, LOC284023, GRAMD1C, RNASEK-C17orf49,
TBC1D25, NBAS, PAPOLA, MAP4K2, CNOT10, GUSB, PGBD1, GPR108, AP5S1, RPL36, GMEB2, LOC100507173, ATP13A1, TLL2, PPWD1, DHRS11, SLC38A10, PRKX, GFUS, TRIM25, DNALI1, ZC3H13, LOC731223, POMZP3, DNPH1,
STEEP1, CTTNBP2NL, SHFL, RAD51D, ZNF501, MIR1539, MIPEP, CRAMP1, LOC100652739, RIOX1, CDC5L, INTS12, SLC5A6, GSTCD, CALCRL, VPS25, C1orf21, MMAB, ARVCF, EEF1A1, GAL, STEAP1, FHIP2B, DISP1, APEX1,
TESK2, MARF1, AQP8, UBA52, ZNF747, SLC35G1, DNAJC8, PSMD9, RALGPS2, ARL13B, TTC22, RALB, EFNB1, SEC23IP, HIF1AN, SKIC8, TPD52L1, FBXL5, UBASH3A, TPST1, TMEM8B, RAB5C, MUTYH, FRS3, MIR3928,
PRKAR2B, UBE3A, TESMIN, FAM86FP, PLCXD2, LSM10, TUBA4A, RFC3, PAFAH2, ATAD2B, MRGBP, ZNF765, FBXL18, GPALPP1, EHD2, EIF3G, UNC45A, YRDC, LUC7L3, RLIG1, LOC100507634, TSPAN31, PARP10, SEC14L1, NUDT16L2P,
TMOD3, KLHL6, LYPD5, RHOB, OGFOD3, ABRAXAS1, PFDN2, LOC151174, HSPE1, NOL3, REDIC1, HES6, KCNK5, CCDC57, SREK1, SLC35A1, UBA7, PCGF6, ARL8A, PEDS1, CGB2, SCAP, ZNF594, RPL26L1, SLC8B1,
HECTD3, CYB5R3, RPL24, PBRM1, EFCAB7, STX6, PTPN12, ATXN7L1, SLC25A51, NDUFAF4, SNRNP27, SYTL1, RNF44, SYS1-DBNDD2, PLEKHA1, PDHB, LOC731275, ANKRD34A, ANKRD10, C1orf50, ZNF451, TRAPPC2, WDR19, KLHL11, MRPL58,
EXOSC1, MAT2A, ZNF222, MRE11, TTC9B, CDHR1, LOC729234, UHRF2, CALB1, SLC9B1, CDC42EP4, APOBEC3C, ATXN7L2, ASCC3, CDK2AP1, PSMC5, ZNF180, UNC119, BUB1, WDR44, DCAF10, TTLL1, ZMYM1, ZNF510, IPPK,
CEP97, NRF1, GYG1, UVRAG, GID4, RGS14, FBXO34, RIGI, OGG1, CALR, ZNF772, FBXW9, LIMK2, COX7B, BCKDK, UBFD1, LOC100506190, CCDC138, CHLSN, MXI1, CDCA5, NIT1, MVD, SLC2A13, GOLM2,
LOC646851, MRPS27, SUMF2, GFOD3P, AIG1, ARHGAP22, PARPBP, FAM193B, TMED7-TICAM2, XTBD1, EXOC5, TMEM135, POLR2B, HINFP, GPS1, DRG1, ZKSCAN1, CALCOCO1, COX7C, ARPC5, ZNF599, HAUS5, EML4, WDR53, PORCN,
LOC728752, GPC5, EOLA1, RAB4B-EGLN2, XBP1, CST3, SUN1, SART1, ZNF197, PRORSD1P, SLC35E3, TMEM39B, NUCB2, PTRH2, UBE2D4, GRK2, CHD9, VTN, SMG9, LINC00221, PTP4A2, NKAPD1, POLRMT, ANAPC11, NDUFA1,
RTF1, VEZT, DEK, NOC3L, NEDD4, STX12, PRMT9, GINS4, HGSNAT, SNAPC2, UNC93B1, VPS39, DDX20, ATRIP, KRABD4, C20orf96, MBNL2, DIXDC1, ANKRD44, PEBP1, GARS1, SGO2, ACAT2, GPSM2, ZFP41

Gene set: HCFC1 K562 hg19
